# development of primary female sexual characteristics

Organism: Homo sapiens
Source: Harmonizome dataset GO Biological Process Annotations 2023
Set type: biological process
Association: gene-biological process associations from curated gene annotations
Measurement: association by literature curation

The process whose specific outcome is the progression of the primary female sexual characteristics over time, from their formation to the mature structure. The primary female sexual characteristics are the ovaries, and they develop in response to sex hormone secretion. (Gene Ontology, GO_0046545)

Genes (7):
CCDC182, FSHR, LHFPL2, NR2F2, NR5A1, NUP107, ZFP42

Link: http://amigo.geneontology.org/amigo/term/GO_0046545
